Disease: Proximal muscle weakness in upper limbs
Species: Homo sapiens
Database: DisGeNET, all sources
UMLS: C1866012
Class: Finding

Score 0.1 to 0.3 (22):
- BIN1 (bridging integrator 1)
- CAPN3 (calpain 3)
- DNM2 (dynamin 2)
- EMD (emerin)
- FHL1 (four and a half LIM domains 1)
- LIPE (lipase E, hormone sensitive type)
- LMNA (lamin A/C)
- MYF6 (myogenic factor 6)
- RYR1 (ryanodine receptor 1)
- SFTPC (surfactant protein C)
- DYSF (dysferlin)
- TCAP (titin-cap)
- LDB3 (LIM domain binding 3)
- SYNE2 (spectrin repeat containing nuclear envelope protein 2)
- SYNE1 (spectrin repeat containing nuclear envelope protein 1)
- GMPPB (GDP-mannose pyrophosphorylase B)
- MTMR14 (myotubularin related protein 14)
- TMEM43 (transmembrane protein 43)
- ANO5 (anoctamin 5)
- KY (kyphoscoliosis peptidase)
- CHCHD10 (coiled-coil-helix-coiled-coil-helix domain containing 10)
- CRPPA (CDP-L-ribitol pyrophosphorylase A)
